Organism: Homo sapiens
Source: Harmonizome dataset InterPro Predicted Protein Domain Annotations
Set type: protein domain
Association: protein-protein domain associations by sequence similarity to domain signatures
Measurement: association by computational motif search

Genes (7):
OTUD7A, OTUD7B, RABGEF1, TNFAIP3, ZFAND3, ZFAND5, ZFAND6

Set: Zinc finger, A20-type
Link: https://www.ebi.ac.uk/interpro/entry/IPR002653
